# neurocutaneous syndrome

Organism: Homo sapiens
Source: GenCC gene-disease validity submissions

Genes (1):
- SREBF2 (sterol regulatory element binding transcription factor 2): moderate (autosomal dominant, PanelApp Australia) PMID:38847193

Identifier: MONDO:0042983
